Organism: Homo sapiens
Source: Harmonizome dataset Pathway Commons Protein-Protein Interactions
Set type: interacting protein
Association: protein-protein associations from low-throughput or high-throughput protein-protein interaction data
Measurement: association by data aggregation

Genes (1487):
SHOC2, PGD, TDRD5, SMTN, PUM1, ATP5F1C, HMGB2, HSPA9, TENM2, GTF2B, KIF2C, DDX39A, EIF3M, GTF3C2, CLSTN1, PICALM, MCM3, NUP42, MCF2L2, PPP2R1A, EIF3E, RANBP2, MRPS14, SENP3, BCL7C,
GFPT1, PDLIM4, UTP3, VRK1, PPIL4, NUP62, EIF4A2, DIDO1, MAX, RAE1, FUBP3, HMGB3, ZC3HC1, OBSCN, SCAF8, RBM14, PURA, RBM39, PRPF40A, KCTD12, ACTR2, SPATA31H1, NELFCD, GMPS, STK24,
CBFB, UQCRFS1, DACT1, NUP205, CLPB, TMPRSS11A, ZFHX3, LEO1, NCAPH, CAND1, KIAA0319, GEMIN5, C1QBP, PBRM1, NAV3, TRMT1L, VPS33A, SUPT5H, TUBA1C, SFPQ, ROCK2, MTA2, ZNF106, TLN1, SRSF7,
H2AC4, RPS8, SNAPC4, GTPBP4, DDX21, YBX1, MATN4, PSMC3, UCHL5, MED17, KMT2A, VIM, MGME1, TRIM25, GNB3, ACTR1A, MRPL40, ZNF30, ANAPC2, RPLP0, FASN, RNF2, ASF1A, SLIRP, HS2ST1,
RPS4X, YTHDC2, ADAMTS20, ACACB, PUF60, RPL31, MAP1S, PSMD12, LAS1L, GAR1, FRMD6, MDN1, MIB1, EIF4B, NUP58, SUCLG2, RPS11, SMARCC1, GSPT1, NFATC2IP, PSMD3, COPG2, SGPL1, YAF2, PTBP1,
CDC16, MARCKS, DDX54, RFC5, TOX4, RPS17, RBM7, PAPOLA, EIF2S2, NUP214, ABCF1, MAGEE2, RRM1, DAZAP1, NDC80, CTBP1, ILK, PSMD2, MAGT1, KIF21A, AGK, NACC1, TSLIG3A, NOC2L, SMARCD1,
CDK9, NOP53, RIMS2, RALGAPA1, PFKM, KPNA1, SMC4, CTNND1, FEN1, GNL3, S100A10, GSDME, SNRPD3, NCAPD2, SRPRA, PAXIP1, BUD31, EEF1G, TSN, HSP90AB1, RAVER1, SUGT1, GRWD1, MTA3, SYNCRIP,
MPO, UBA5, RPL5, FERMT3, ACIN1, PKN2, GTF3C5, SF3A2, CAVIN3, TJP2, NBN, H2AZ1, CHD1L, INTS12, UTP14A, RANGAP1, SLTM, HOXB5, GOLGB1, DDX19A, DDX41, MACF1, LBX2, ELP1, GTF2I,
DCTN2, NUP155, ZNF740, PARVB, SUPT16H, CHERP, POLR3C, RNMT, HLTF, ZBTB7C, VPS51, CCT8, POLR2E, KIF12, TXN, CFAP410, LDLRAP1, CDC26, LENG9, ARID1A, RPS19, NXF1, PRPF19, KHDRBS1, MORF4L1,
SEC11C, ELFN1, ARFGEF2, MELK, EXOC1, CDK1, TAF9, HSPA6, ERH, EXOC7, AUH, AFG2A, STAB1, COBLL1, DHX15, NELFB, DOCK1, CRYBG1, NONO, HADHA, RPL4, NUP107, EEF1B2, CCT3, FASTKD1,
PRPF8, EIF4G1, DARS2, HNRNPA2B1, MOGS, MRPS26, THBS1, ADNP, ATR, RFX5, MTDH, EXOSC10, SRSF1, TARDBP, SSR4, AURKB, DHX9, EIF3G, TUBGCP3, DDX6, ATP5F1A, NUP54, POLR1G, ORC2, DAP3,
FOSL2, AFG2B, H4C6, LSM6, RAD50, DNM1L, LSM7, PPP1R10, PECR, SEPTIN7, SNRPA1, BMS1, ZC3H7B, MDC1, EHMT1, EBNA1BP2, SCRIB, TSLIG2, SUB1, ZNF703, SMC2, TUBA3E, EIF3B, EXOSC5, ATXN2L,
NOA1, SETD2, CCNB1, WDR5, PEG3, YEATS4, USP48, PABPC1, BCLAF1, EEF1E1, TRMT112, ATP6V1D, SNRNP200, PRCC, SMARCC2, ALYREF, SDHA, CACNA1G, RBM4, FRMPD4, FHOD1, MUC3A, PARVA, SDAD1, CROCC,
PRG4, RPS24, RBBP4, DARS1, MAST4, EIF3H, ARHGEF2, RIOK1, RPL19, RPS28, SNRPA, DIS3, RPLP1, IFI16, SNRPD1, HNF4A, POLE, DENND3, TRA2B, CALCOCO2, GAPDH, MARK2, FBL, DNAJC9, EZH2,
EXOC3, RFC2, LUC7L3, SRSF3, SUMO2, FN1, HCFC2, PRPF4, SPTAN1, SBNO2, EPC1, TUBB4B, HKDC1, RPL32, HNRNPU, DIAPH3, RPL36A, PIP5K1A, NOM1, KCNG3, THOC1, LSM4, DHX16, PAK4, ERI1,
HIRA, METTL13, DMAP1, RBM45, EIF3D, TOP1, DHX8, PHF20, HNRNPH3, MYO18A, PNN, MRPS35, MYO15B, ERCC1, RPS14, GTPBP10, CALD1, DIAPH1, CEP170, DDX3X, SEH1L, UPF1, SF3B2, GPKOW, DDX55,
RECQL, CNTN5, LYAR, RUVBL2, FARP1, MRPS18B, RPS12, CHTF18, RAG1, HDAC1, BUD23, EPB41L1, ILF3, H1-5, ATP5PB, PTBP2, NIPSNAP1, USP7, BRD7, SNRPB2, MVP, SF3B3, FZR1, CDC73, ZRANB2,
GNL2, AKAP1, RPL18, AP1B1, PCF11, NAT10, FAF1, UNC45A, EXOSC6, DENND6B, MLKL, ACACA, WDR33, CPT1A, CHD3, MRPS11, PHF5A, PUS7L, POLR3E, EPRS1, RNF32-DT, PLRG1, ZC3HAV1, PLOD2, HDLBP,
IPO9, HIP1R, PSMC2, HSDL2, WDR18, RPL22, CHCHD1, SRP72, CCT7, MRPS9, HNRNPF, PUM3, HNRNPH1, PRPF31, NAP1L1, RBM26, TRAP1, IL16, LRRC47, SAFB2, NME1, UBA1, POLR3A, CTR9, CNOT10,
TANC2, COLGALT1, EIF4A3, OPHN1, PADI2, POLR2H, GNAS, AGBL1, SRP19, POLR2D, LIMS1, RTCB, DYNC1LI2, TNFRSF18, SEC23B, MAP2K7, KANSL1, SMYD4, IGF2BP3, UBL4A, H3-3A, DDX42, EML4, MLH1, BZW2,
LSM1, SART1, TMPO, UPF2, TUFM, HNRNPM, ATIC, SMU1, SMCHD1, CARD10, MRPS18C, GTF2E2, TAF5L, POLRMT, ETV6, DYNC1LI1, COPG1, RUVBL1, CSTF2T, LOX, PUM2, CCDC88C, XPO6, PABPN1, ZNF541,
PUS7, RRP1B, ZNF787, DSP, KIF27, CHD4, PSMC5, GSK3B, AJAP1, PLA2G4A, SFI1, UBE2Q1, CAPRIN1, RPL7, EIF2B4, DYNC1H1, INTS8, LAD1, CPNE3, CTTN, MICU1, DDX39B, SHROOM3, SGO2, QPCTL,
TFB2M, VPS36, ENAH, AGPAT1, PPFIA1, SMC1A, CPSF4, COPS6, SETX, ITGAL, PPP2R1B, BTAF1, SRSF4, SEC23A, CNOT1, NCAPD3, TUBG1, ST6GALNAC6, FAF2, TUT1, ARAP1, VPS33B, CHD8, PKM, UBTF,
ANXA11, TNS2, ARG1, CDK3, SLC27A2, DHX38, COPS3, DOCK2, NFIC, NFIL3, STRAP, SMARCAD1, FERMT1, COL17A1, HNRNPA3, RPLP2, EIF4E, ETF1, ARF4, FANCD2, RPN1, HNRNPD, GATAD2A, SIN3A, PTRH2,
NPM1, MPHOSPH10, LAMA5, PFKP, IPO7, MICU2, ACOT9, WIZ, SND1, EIF3K, ESF1, LYZ, GPR158, PELP1, HNRNPK, COPA, LRWD1, NCAPG, POLR2B, HUWE1, POP5, PRMT1, SRSF5, RPL6, SYNE1,
LMNA, ERP44, AKAP8, ELAVL1, NPC1L1, SNX2, MAGI1, H1-4, IARS1, WDFY3, EPB41L2, POLR2A, HNRNPDL, MPP2, DDX46, DDX18, BARD1, TWF1, DNM2, TRMT61A, CPSF3, GPATCH4, RBM15, STAT3, PSMD13,
CCT4, RING1, MAP3K7, ATRX, SUPT4H1, DIRAS2, FAM120A, KMT2D, LSM3, UBAP2L, BAHCC1, TJP1, SHANK2, KPNA2, DDX27, ZFR, IMP3, SNRNP70, MYC, SQOR, SUCLG1, RNF17, GTF3C1, SNRPE, PHF6,
CSDE1, CWC15, PNO1, SON, RBBP5, LRRC1, MRPL15, DDX51, CSK, CUL1, SHMT2, ZBTB18, PRRC2C, YTHDF2, TFPI, DPY30, PEG10, CCT6A, TNFAIP2, PML, RPL37, MRPS28, HNRNPA0, LRPPRC, PABPC4,
ARID5B, UBE2N, USP10, POLD1, PWP1, RPL23, ZCCHC3, MRGBP, TLN2, TRAK1, NSF, PSTPIP2, ANAPC1, TBL2, RPL35, THRAP3, RIF1, RPL36, RBM17, SRPRB, SNRNP40, ABT1, NELFE, FANCI, TMOD3,
RFC1, UMPS, HOXA10, MCM5, PRKDC, SQSTM1, RBBP7, NUP37, MRPL48, TNPO1, EXOC2, SREK1, FAM117B, TPH1, RPS2, DHX58, DECR1, EPPK1, ZCCHC8, TBL1XR1, U2AF2, DKC1, EFTUD2, MAGEB10, NOLC1,
MARCKSL1, HNRNPC, PYCR3, TSR1, RPS4Y2, RPS13, ESYT1, FANCM, PPA2, MED12, EXOSC1, NUP98, LARP4B, XRCC6, HEXIM2, RBM42, PIP4K2A, SHC1, DBR1, PCBP2, NUP35, RPS4Y1, SNRPD2, RPS25, NUP210,
YARS2, CLINT1, ACTC1, EXOSC4, CDK12, LARP4, RPL21, RBFA, PFDN2, WAPL, DDX28, TRIP13, SLC25A10, CCDC124, ZC3H15, RBM19, PDF, XPO5, YY1, TRIM29, INTS1, CCAR1, HNRNPAB, KTI12, PES1,
RBM27, ADD1, C4A, SRSF9, MYBBP1A, SF3B1, NUDT21, MARS1, PLK1, BICRA, MAP2K3, CSTF2, HADHB, USO1, ARGLU1, EEF1D, RFX7, LDHA, HDAC2, RRP12, ILF2, PSMA3, SCAF11, NARS1, TAOK1,
CSTF1, CENPV, AIMP2, TNR, NRG1, ITPK1, KHSRP, DPF2, PPP2R3B, POLR3D, KIF20B, SUMO1, DYNLRB1, BABAM1, RNPS1, GPS2, CNOT12, TRIM21, CDK5RAP2, SRP68, RRAGA, GULP1, NAA38, GATAD2B, IPO5,
NOP14, RPS29, RPSA, UFL1, NOP9, MRPS7, HEXIM1, U2SURP, SEPTIN2, NUF2, ANLN, PLEKHH1, NUP43, RAD18, MRPS16, RPL13, RPL38, EIF2S3, FOXC2, RPS6KB2, RAD21, HACD3, TARS2, SPATS2L, LUC7L,
BZW1, SERPINH1, HSD17B4, STAG2, HNRNPR, DOCK8, TSLIG3B, CAVIN1, SH3RF1, HECW2, U2AF1, NOMO2, ETV3, TAF2, BPTF, CAMK2G, ATAD3A, CYP2U1, NR2C2, ARID4B, LRP1B, H2BC14, SCYL2, SEC31B, RFX1,
NUDC, TUBB6, CDC5L, DEPDC7, SEPTIN9, RPS26, SMARCA2, ORC3, ZZEF1, ATP5PO, SMARCAL1, KDM1A, HNRNPUL1, PPP1CA, MRPS17, PDS5B, HNRNPL, CDV3, EIF5B, SLC3A2, MBD3, TPP1, MRM1, CCT5, OTUD4,
KNL1, PLCD3, PBXIP1, UBC, MRPS2, ELF2, PELO, MRTFA, NF1, USP39, TRIP12, COPB1, NUP85, ARFIP1, CKAP4, RBM3, SYMPK, HSPD1, EMG1, WRNIP1, NSRP1, RNF130, MTFMT, SRP9, PLOD1,
CHLSN, LUC7L2, HSPA1B, EIF2S1, LSM2, MATR3, BRWD1, NUSAP1, MRE11, XYLT1, NOP16, RFC3, PIK3R4, ATP5PD, MAD1L1, PUS1, ABCF3, WWOX, ANXA7, SMC6, DNAJA1, SDF4, NFKB2, DPM1, PSMC4,
TP53, SSB, DCTN1, HK1, NR2F2, BRD10, DNAH8, HARS2, BCAS2, BRD2, DDX19B, ASPH, NUP160, API5, ARRB1, MRPS34, NIBAN2, CLK2, RPL17, CFAP91, RCOR1, APBB1IP, MRPS31, TTK, ACTB,
SNRPF, RPS21, AP3B1, RALY, MRPS23, DDX24, MTREX, MRPL11, SCAF4, MTHFD1L, RSL1D1, ZNF586, SIPA1L3, POLR2C, TAF12, GUF1, RXRB, ABCB1, DNAJB12, IMMT, DDX3Y, MSH2, LSM14A, EHHADH, EHD1,
DDX23, POLR1A, CAPG, PAF1, PSMC1, SNX12, YWHAE, KCNAB2, PKP2, BAZ1A, EIF4H, ZNF326, ZFP91, HNRNPUL2, EXOC4, NOC3L, CLEC11A, EIF3L, EIF3C, ACTL6A, DDX1, SAMD9L, KPNB1, INTS3, RALBP1,
RPP38, TEX2, MAP1A, CCNT1, TUBB1, BUB1B, HMGB1, HBS1L, ZC3H4, HAUS7, ATM, ARFGAP1, RPL8, DDX5, RPS6, UBE2S, RRS1, GTF3C6, EDC4, MORF4L2, MED16, PDLIM7, SERBP1, C19orf53, KIF4A,
PPHLN1, SNUPN, IGF2BP1, MUC5AC, PARP1, RPL24, PITX2, DDB1, AIFM1, MYO1D, MED4, POLE3, MRPL14, NPTX2, RBBP6, SRRT, PNPLA6, G3BP1, EIF3A, ME2, TAF15, PARP4, CDC27, ARCN1, PDHA2,
POGZ, RBMX, LSM14B, NUCLEOLIN, SF3A3, SPEN, H1-2, BUB3, NR2F6, XKRX, GEMIN4, SRSF2, YTHDF3, PRR11, MAP3K5, ANAPC7, SEC24C, TPR, RBFOX2, POLDIP3, ANXA2, H1-10, DTYMK, PSMD11, MRPL41,
NELFA, EXOC5, MYH9, FUBP1, SRP14, H1-1, TRABD2A, GCN1, RPL7A, TIAL1, CEP55, PLOD3, RPS16, LCN12, PDCD6IP, TSG101, EIF4A1, TPX2, RPS3, DDX56, KLF10, MRPL18, MRPS15, RACGAP1, AURKA,
ZNF638, RPS18, TRPM1, SUPV3L1, RPL27A, RPL3, PHGDH, CELF1, YBX3, DHRS2, TRMT2A, MCM4, NME2, RUNX1, CPSF7, MRPS12, THOC2, CLASP1, HSPA8, RPS15, EEF1A1, LRRC40, OLA1, GTF3C4, TUBGCP4,
MFHAS1, NCOR1, TNPO3, SRSF6, NOP56, SLC25A3, RBM22, CLP1, TRUB1, PCBP1, CNOT4, EIF3I, BUB1, LGALS1, KANK2, CIRBP, TMEM109, GNA14, RARS2, SMN2, EP400, CNOT3, PCNT, RASAL3, RTCA,
LRRC59, GABRR1, POLG, DHCR24, COPB2, RFC4, H1-3, POP4, HPSE, IK, BRD4, TRIM28, GTF3C3, TMEM131L, PPARGC1A, TECR, ABCA1, CAPZA1, NUP188, ALPK3, PPIP5K2, HIC2, EEFSEC, TIA1, CNP,
NUP153, CSMD2, KALRN, TUBB, CTNNA1, MIDEAS, UTP23, PRPF3, HTATSF1, TUBB3, ZBTB40, RBM10, ERBIN, UHRF1, KIFBP, SRP54, NAIP, CWF19L1, RPL27, AP4B1, INSM1, RPL26, CHAF1B, POLD2, ERAL1,
DDX17, ARF5, NUFIP2, CDC42EP1, PPM1D, APEX1, PKP3, NOB1, HSPA5, CUL3, PSPC1, FGFBP1, CHEK1, CSE1L, CKAP5, CCT2, PTBP3, TRRAP, PSMC6, GEMIN6, PREX2, SRRM2, UBE2M, MED1, SMARCE1,
AAAS, DDX47, SOX15, RPS7, POLR1C, NMT1, CPSF6, HNRNPA1, SNW1, IL1B, XAB2, PSME3, SNRPC, CNOT11, ESYT2, EWSR1, TFAM, SRRM1, MAGED2, XRN2, H1-0, MED12L, BYSL, DDOST, IMPDH2,
VASP, FASTKD2, RPL26L1, TBP, SHE, INTS13, CHD7, SMARCD3, NOC4L, ATP5F1D, RCC1, VARS2, LARS1, RPL23A, CSTF3, PALD1, OXSR1, STAG1, PRP4K, TCP1, DDRGK1, SMC3, MAP2K4, ABCA9, TMEM214,
PSMD1, RPS27, USP24, EIF2D, HP1BP3, CDC23, SNX19, ERCC6L, GVINP1, AIMP1, POP1, INTS6, NPR1, HELLS, RPS10, KIF11, ZC3H11A, PAK1, NPLOC4, NUP133, DDX50, IQGAP1, HSP90B1, CYBA, SF3B4,
CPSF1, DUS3L, FZD10, BID, EPS8L2, SNU13, LDHB, EIF3F, MRPS27, AP2A1, AHNAK2, QARS, ZNF354B, SSBP1, CFL1, EIF4G2, SMARCA5, CELF2, TRMT6, FUS, CSNK2B, ADD3, PRKAR1B, POLD3, RPS23,
DOCK5, DNAJC13, RPL10, HSP90AA1, ZC3H18, POM121, RPP30, SACS, MAP2K2, EHD4, DUSP15, MTHFD1, SF3B5, NCOR2, CSF1, MCTP2, FLNA, DIP2B, COPS5, ABRA, NUP50, MSH6, PTCD3, TDG, MRPL12,
FYTTD1, MRPL9, ASH2L, RTRAF, G3BP2, NRDC, MAP7, XRCC5, LARP1, USP36, MTRF1, PLEC, BRD8, PPIG, BLM, AIFM2, ARHGEF1, NSUN5, TUBGCP2, LUZP1, SPTBN1, RBM12, RAB11FIP5, YLPM1, MAP3K1,
FIP1L1, EPB41L3, KARS1, CCM2L, RUNX2, PRKAG1, ECT2, A1CF, UBN1, SF3A1, MAP7D1, HSPB1, CDK2AP1, LGALS7B, CTCF, UBA52, RPRD2, BRIX1, DRG1, RPS15A, PRRC2A, JUN, NIPBL, KMT2C, SMARCB1,
RPS3A, RPS9, NUP88, NUP93, PRPF6, SLC1A3, ACLY, RPL12, SRSF11, AQR, HNRNPLL, AHNAK, TUBA4A, RARS1, POLR2I, WIPF1, FXR1, NSUN2, LIG3, CDC20, IGF2BP2, HSPA12A, LMO7, CDC42, SMARCA4,
FAR1, GTPBP1, CCDC86, SSUH2, FMR1, RPL15, P4HB, THAP1, RPS6KA4, CDKN2AIP, MAP4, RPS27L

Set: CPSF2
cleavage and polyadenylation specific factor 2, 100kDa.  (NCBI Entrez Gene Database, 53981)
Link: http://www.ncbi.nlm.nih.gov/gene/53981
